pilus retraction
Pseudomonas aeruginosa PAO1, Gene Ontology annotations

The process of withdrawing a pilus back into a cell.

Identifier: GO:0043108
Parent terms: is a pilus organization
Aspect: biological process
Evidence codes: TAS traceable author statement

Genes annotated directly (1):
- pilT (twitching motility protein PilT): involved in, TAS PMID:20595000
